microRNA set: GNA14
Species: Homo sapiens
Database: miEAA, NPInter mature

microRNAs (10):
hsa-miR-3156-5p, hsa-miR-371a-3p, hsa-miR-3143, hsa-miR-603, hsa-miR-411-3p, hsa-miR-425-3p, hsa-miR-148a-3p, hsa-miR-485-3p, hsa-miR-148b-3p, hsa-miR-3138
